Organism: Homo sapiens
Source: Gene Ontology annotations
Aspect: biological process
Evidence codes: IDA direct assay; ISS sequence or structural similarity

Genes annotated directly (2):
- NOSIP (nitric oxide synthase interacting protein): involved in, IDA PMID:11149895
- GLA (galactosidase alpha): involved in, ISS

GO term: negative regulation of nitric-oxide synthase activity
Any process that stops or reduces the activity of the enzyme nitric-oxide synthase.
Identifier: GO:0051001
Synonyms: down regulation of nitric-oxide synthase activity; down-regulation of nitric-oxide synthase activity; downregulation of nitric-oxide synthase activity; negative regulation of NOS activity
Parent terms: is a regulation of nitric-oxide synthase activity; is a negative regulation of oxidoreductase activity
